Organism: Mus musculus
Source: Rat Genome Database disease ontology annotations
Evidence codes: IAGP association of genotype and phenotype; ISO sequence orthology

Genes annotated directly (133):
- Tbr1 (T-box brain transcription factor 1): ISO from ClinVar PMID:25741868
- Washc5 (WASH complex subunit 5): ISO from ClinVar PMID:25741868
- Tceal1 (transcription elongation factor A (SII)-like 1): ISO from ClinVar PMID:25741868
- Kif4 (kinesin family member 4): ISO from ClinVar PMID:25741868
- Col6a2 (collagen, type VI, alpha 2): ISO from ClinVar PMID:11381124
- Atm (ataxia telangiectasia mutated): ISO from ClinVar PMID:11526498
- Gbe1 (1,4-alpha-glucan branching enzyme 1): ISO from ClinVar PMID:14755501
- Ifih1 (interferon induced with helicase C domain 1): ISO from ClinVar PMID:25620204
- Chd3 (chromodomain helicase DNA binding protein 3): ISO from ClinVar PMID:22495309
- Spg11 (SPG11, spatacsin vesicle trafficking associated): IAGP from MouseDO; ISO from CTD; ISO from OMIM; 1 more
- Smarca4 (SWI/SNF related, matrix associated, actin dependent regulator of chromatin, subfamily a, member 4): ISO from ClinVar PMID:25741868
- Pax5 (paired box 5): ISO from ClinVar; ISO from ClinVar PMID:35094443
- Col6a3 (collagen, type VI, alpha 3): ISO from ClinVar PMID:15689448
- Pdha1 (pyruvate dehydrogenase E1 alpha 1): ISO from ClinVar PMID:20958858
- Actn2 (actinin alpha 2): ISO from ClinVar PMID:25741868
- Cask (calcium/calmodulin dependent serine protein kinase): ISO from ClinVar PMID:25741868
- Nubpl (nucleotide binding protein-like): ISO from ClinVar PMID:20818383
- Tbck (TBC1 domain containing kinase): ISO from ClinVar PMID:25741868
- Mboat7 (membrane bound O-acyltransferase domain containing 7): ISO from ClinVar PMID:25741868
- Gamt (guanidinoacetate methyltransferase): ISO from ClinVar PMID:15108290
- Dync1h1 (dynein cytoplasmic 1 heavy chain 1): ISO from ClinVar PMID:18466635
- Kmt2e (lysine (K)-specific methyltransferase 2E): ISO from ClinVar PMID:25741868
- Col2a1 (collagen, type II, alpha 1): ISO from ClinVar PMID:17078022
- Ryr1 (ryanodine receptor 1, skeletal muscle): ISO from ClinVar PMID:20583297
- Kirrel3 (kirre like nephrin family adhesion molecule 3): ISO from ClinVar PMID:25741868
- Nono (non-POU-domain-containing, octamer binding protein): ISO from ClinVar PMID:25741868
- Dars2 (aspartyl-tRNA synthetase 2 (mitochondrial)): ISO from ClinVar PMID:17384640
- Kcnc3 (potassium voltage gated channel, Shaw-related subfamily, member 3): ISO from ClinVar PMID:28492532
- Naa15 (N(alpha)-acetyltransferase 15, NatA auxiliary subunit): ISO from ClinVar PMID:25741868
- Hspb1 (heat shock protein family B (small) member 1): ISO from ClinVar PMID:22734906
- Atp1a3 (ATPase, Na+/K+ transporting, alpha 3 polypeptide): ISO from ClinVar PMID:20301294
- Trpv4 (transient receptor potential cation channel, subfamily V, member 4): ISO from ClinVar PMID:10463355
- Lmna (lamin A): ISO from ClinVar PMID:25741868
- Cacna1a (calcium channel, voltage-dependent, P/Q type, alpha 1A subunit): ISO from ClinVar PMID:25741868
- Cic (capicua transcriptional repressor): ISO from ClinVar PMID:25741868
- Cacna1s (calcium channel, voltage-dependent, L type, alpha 1S subunit): ISO from ClinVar PMID:25741868
- Stub1 (STIP1 homology and U-Box containing protein 1): ISO from ClinVar PMID:10330192
- Atp13a2 (ATPase type 13A2): ISO from ClinVar PMID:16964263
- Abca4 (ATP-binding cassette, sub-family A member 4): ISO from ClinVar PMID:11017087
- Dmd (dystrophin, muscular dystrophy): ISO from ClinVar PMID:14695533
- mt-Th (tRNA histidine, mitochondrial): ISO from ClinVar PMID:31965079
- mt-Tk (tRNA lysine, mitochondrial): ISO from ClinVar PMID:12784281
- Clcn1 (chloride channel, voltage-sensitive 1): ISO from ClinVar PMID:10430417
- Adar (adenosine deaminase, RNA-specific): ISO from ClinVar PMID:28492532
- Grin1 (glutamate receptor, ionotropic, NMDA1 (zeta 1)): ISO from ClinVar PMID:25741868
- Kdm5c (lysine demethylase 5C): ISO from ClinVar PMID:19826449
- Ccdc88c (coiled-coil domain containing 88C): ISO from ClinVar PMID:18414213
- Ndufaf6 (NADH:ubiquinone oxidoreductase complex assembly factor 6): ISO from ClinVar PMID:25741868
- Nus1 (NUS1 dehydrodolichyl diphosphate synthase subunit): ISO from ClinVar PMID:25741868
- Ino80 (INO80 complex subunit): ISO from ClinVar PMID:25741868
- Cox20 (cytochrome c oxidase assembly protein 20): ISO from ClinVar PMID:25741868
- Vps13a (vacuolar protein sorting 13A): ISO from ClinVar PMID:25741868
- Gnb1 (guanine nucleotide binding protein (G protein), beta 1): ISO from ClinVar PMID:25741868
- Cep41 (centrosomal protein 41): ISO from ClinVar PMID:22246503
- Tgfb1 (transforming growth factor, beta 1): ISO from ClinVar PMID:10973241
- Vps13d (vacuolar protein sorting 13D): ISO from ClinVar PMID:25741868
- Gabrb2 (gamma-aminobutyric acid type A receptor subunit beta 2): ISO from ClinVar PMID:25741868
- Trmu (tRNA 5-methylaminomethyl-2-thiouridylate methyltransferase): ISO from ClinVar PMID:19732863
- Thap1 (THAP domain containing, apoptosis associated protein 1): ISO from ClinVar PMID:25741868
- Arhgef9 (CDC42 guanine nucleotide exchange factor 9): ISO from ClinVar PMID:28492532
- Pla2g6 (phospholipase A2, group VI): ISO from ClinVar PMID:16783378
- Polr3a (polymerase (RNA) III (DNA directed) polypeptide A): ISO from ClinVar PMID:25339210
- Ctnnb1 (catenin beta 1): ISO from ClinVar PMID:23033978
- Fus (fused in sarcoma): ISO from ClinVar PMID:19251627
- Rtn4ip1 (reticulon 4 interacting protein 1): ISO from ClinVar PMID:28492532
- Adcy5 (adenylate cyclase 5): ISO from ClinVar PMID:11310626
- Tbcd (tubulin-specific chaperone d): ISO from ClinVar PMID:25741868
- Capn1 (calpain 1): ISO from ClinVar PMID:25741868
- mt-Atp6 (ATP synthase 6, mitochondrial): ISO from ClinVar PMID:11198506; ISO from ClinVar PMID:19626676
- Ighmbp2 (immunoglobulin mu DNA binding protein 2): ISO from ClinVar PMID:25741868
- Nsd2 (nuclear receptor binding SET domain protein 2): ISO from ClinVar PMID:25741868
- Col5a1 (collagen, type V, alpha 1): ISO from ClinVar PMID:25741868
- Scn2a (sodium channel, voltage-gated, type II, alpha): ISO from ClinVar PMID:25741868
- Tomm70a (translocase of outer mitochondrial membrane 70A): ISO from ClinVar PMID:25741868
- Piezo2 (piezo-type mechanosensitive ion channel component 2): ISO from ClinVar PMID:25741868
- Msto1 (misato 1, mitochondrial distribution and morphology regulator): ISO from ClinVar PMID:25741868
- Col11a1 (collagen, type XI, alpha 1): ISO from ClinVar PMID:28492532
- Dok7 (docking protein 7): ISO from ClinVar PMID:16794080
- Dhdds (dehydrodolichyl diphosphate synthase): ISO from ClinVar PMID:28492532
- Fga (fibrinogen alpha chain): ISO from ClinVar PMID:25741868
- Tfg (Trk-fused gene): ISO from ClinVar PMID:23479643
- Sacs (sacsin): ISO from ClinVar PMID:18465152
- Chd7 (chromodomain helicase DNA binding protein 7): ISO from ClinVar PMID:17684005
- Spop (speckle-type BTB/POZ protein): ISO from ClinVar PMID:25741868
- Braf (B-Raf proto-oncogene, serine/threonine kinase): ISO from ClinVar PMID:17551924
- Magel2 (MAGE family member L2): ISO from ClinVar PMID:27195816
- Hnrnpdl (heterogeneous nuclear ribonucleoprotein D-like): ISO from ClinVar PMID:24647604
- Fa2h (fatty acid 2-hydroxylase): ISO from ClinVar PMID:15337768
- mt-Nd4 (NADH dehydrogenase 4, mitochondrial): ISO from ClinVar PMID:14581685
- Mfsd8 (major facilitator superfamily domain containing 8): ISO from ClinVar PMID:17564970
- Grin2b (glutamate receptor, ionotropic, NMDA2B (epsilon 2)): ISO from ClinVar PMID:25741868
- Tuba1a (tubulin, alpha 1A): ISO from ClinVar PMID:23361065
- Kcnb1 (potassium voltage gated channel, Shab-related subfamily, member 1): ISO from ClinVar PMID:1881453
- Lrp5 (low density lipoprotein receptor-related protein 5): ISO from ClinVar PMID:25741868
- Med12 (mediator complex subunit 12): ISO from ClinVar PMID:25741868
- Col9a3 (collagen, type IX, alpha 3): ISO from ClinVar PMID:25741868
- Slc34a3 (solute carrier family 34 (sodium phosphate), member 3): ISO from ClinVar PMID:16358214
- Col4a1 (collagen, type IV, alpha 1): ISO from ClinVar PMID:17078022
- Gars1 (glycyl-tRNA synthetase 1): ISO from ClinVar PMID:25741868
- Als2 (alsin Rho guanine nucleotide exchange factor): ISO from ClinVar PMID:11586298
- Puf60 (poly-U binding splicing factor 60): ISO from ClinVar PMID:25741868
- Csmd1 (CUB and Sushi multiple domains 1): ISO from ClinVar PMID:25741868
- Opa1 (OPA1, mitochondrial dynamin like GTPase): ISO from ClinVar PMID:17722006
- Ttn (titin): ISO from ClinVar PMID:23396983
- Kcnj2 (potassium inwardly-rectifying channel, subfamily J, member 2): ISO from ClinVar PMID:11371347
- Ezh1 (enhancer of zeste 1 polycomb repressive complex 2 subunit): ISO from ClinVar PMID:25741868
- Cul4b (cullin 4B): ISO from ClinVar PMID:25741868
- Polg (polymerase (DNA directed), gamma): ISO from ClinVar PMID:15477547
- Clcn4 (chloride channel, voltage-sensitive 4): ISO from ClinVar PMID:28492532
- Myo7a (myosin VIIA): ISO from ClinVar PMID:25404053
- Mrps34 (mitochondrial ribosomal protein S34): ISO from ClinVar PMID:25741868
- Chchd10 (coiled-coil-helix-coiled-coil-helix domain containing 10): ISO from ClinVar PMID:24934289
- Echs1 (enoyl Coenzyme A hydratase, short chain, 1, mitochondrial): ISO from ClinVar PMID:16199547
- Mef2c (myocyte enhancer factor 2C): ISO from ClinVar PMID:25741868
- Ube3a (ubiquitin protein ligase E3A): ISO from ClinVar PMID:25212744
- Cp (ceruloplasmin): ISO from ClinVar PMID:16629161
- Gls (glutaminase): ISO from ClinVar PMID:25741868
- Dcx (doublecortin): ISO from ClinVar PMID:10369164
- Hfe (homeostatic iron regulator): ISO from ClinVar PMID:10381492
- Nudt2 (nudix hydrolase 2): ISO from ClinVar PMID:25741868
- Brca1 (breast cancer 1, early onset): ISO from ClinVar PMID:15146557
- Tbc1d24 (TBC1 domain family, member 24): ISO from ClinVar PMID:16855591
- Spast (spastin): ISO from ClinVar PMID:11843700
- Ago2 (argonaute RISC catalytic subunit 2): ISO from ClinVar PMID:25741868
- Mvk (mevalonate kinase): ISO from ClinVar PMID:10369261
- Slc6a1 (solute carrier family 6 (neurotransmitter transporter, GABA), member 1): ISO from ClinVar PMID:25741868
- Nhs (NHS actin remodeling regulator): ISO from ClinVar PMID:14564667
- Kif1a (kinesin family member 1A): ISO from ClinVar PMID:25265257
- Ubap1 (ubiquitin-associated protein 1): ISO from ClinVar PMID:25741868
- Sptan1 (spectrin alpha, non-erythrocytic 1): ISO from ClinVar PMID:25741868
- Yars1 (tyrosyl-tRNA synthetase 1): ISO from ClinVar PMID:25741868
- Tmco1 (transmembrane and coiled-coil domains 1): ISO from ClinVar PMID:25741868
- Pten (phosphatase and tensin homolog): ISO from ClinVar PMID:10555148

Genes annotated directly: ISO from ClinVar (24):
Pmpcb, Dnm1, Ehmt1, mt-Co1, Elovl4, Slc6a3, Crebbp, Prkce, Satb2, Usp9x, Flna, Fat4, Myh7, Arid1b, Kmt2b, Stt3a, Bdp1, Taf1, Fgfr1, Samhd1, Atp7a, Snrnp200, Arsb, Dhx30

Disease: hereditary spastic paraplegia 11
A hereditary spastic paraplegia that has material basis in mutation in the SPG11 gene on chromosome 15q21.
Identifier: DOID:0110764
Synonyms: autosomal recessive spastic paraplegia 11; autosomal recessive spastic paraplegia complicated with thin corpus callosum; autosomal recessive spastic paraplegia type 11; autosomal recessive spastic paraplegia with mental impairment and thin corpus callosum; Hsp-Tcc; Nakamura-Osame syndrome
Parent terms: is a autosomal recessive disease; is a intellectual disability; is a syndrome; is a hereditary spastic paraplegia; is a Agenesis of Corpus Callosum
